Disease: Rasmussen Syndrome
Species: Homo sapiens
Database: DisGeNET, all sources
UMLS: C0393484
Class: Disease or Syndrome

Score 0.3 or more (1):
FCER2

Score below 0.1, mostly text-mined (17):
- GRIA3 (glutamate ionotropic receptor AMPA type subunit 3)
- GRM3 (glutamate metabotropic receptor 3)
- ADK (adenosine kinase)
- SCN1A (sodium voltage-gated channel alpha subunit 1)
- ADORA1 (adenosine A1 receptor)
- ADORA2A (adenosine A2a receptor)
- BCL2 (BCL2 apoptosis regulator)
- BDNF (brain derived neurotrophic factor)
- CTLA4 (cytotoxic T-lymphocyte associated protein 4)
- HMGB1 (high mobility group box 1)
- IFNAR1 (interferon alpha and beta receptor subunit 1)
- IFNG (interferon gamma)
- PDCD1 (programmed cell death 1)
- SLC1A2 (solute carrier family 1 member 2)
- SOX2 (SRY-box transcription factor 2)
- NES (nestin)
- TLR9 (toll like receptor 9)
